microRNA set: GO0030947 regulation of vascular endothelial growth factor receptor signaling pathway
Species: Mus musculus
Database: miEAA, miRWalk GO mature

microRNAs (2):
mmu-miR-184-3p, mmu-miR-31-5p
